cardiac myofibril assembly
Canis lupus familiaris, Gene Ontology annotations

The process whose specific outcome is the progression of the cardiac myofibril over time, from its formation to the mature structure. A cardiac myofibril is a myofibril specific to cardiac muscle cells.

Identifier: GO:0055003
Synonyms: cardiac myofibril development; cardiac myofibril morphogenesis
Parent terms: is a myofibril assembly; part of cardiac muscle cell development
Child terms with annotated genes: ventricular cardiac myofibril assembly (1); cardiac muscle thin filament assembly (3)
Aspect: biological process
Evidence codes: IBA biological aspect of ancestor; IEA electronic annotation

Genes annotated directly (2):
- MYLK3 (myosin light chain kinase 3): involved in, IBA
- FHOD3 (formin homology 2 domain containing 3): involved in, IBA; IEA

Genes annotated directly: involved in, IEA (5):
- CSRP3 (cysteine and glycine rich protein 3)
- PDGFRA (platelet derived growth factor receptor alpha)
- TCAP (titin-cap)
- TTN (titin)
- PDGFRB (platelet derived growth factor receptor beta)

Further genes annotated to more specific terms (4):
NEB, NRAP, NEBL, PROX1
